# BL7153 (DDX43)

Organism: Homo sapiens
Source: Harmonizome dataset NURSA Protein Complexes
Set type: protein complex
Association: protein-protein complex associations by identification of protein in complex recovered using IP-MS
Measurement: protein complex by immuno-precipitation followed by mass spectrometry

Genes (51):
ARHGEF6, ARHGEF7, CLTC, DCD, DDX39A, DMXL2, DSP, EEF1G, FLNA, GAB2, GCN1, GIT1, GIT2, GPT2, GTF2I, HSPA1B, HSPA1L, HSPA2, HSPA5, HSPA6, HSPA8, MRE11, MYH9, NBN, PARP2,
PCMT1, PXN, RAD50, RAD51, ROGDI, SATB2, SHMT1, SMC1A, TBC1D7, TFG, THOC2, TOP2A, TOP2B, TRIM29, TRIP13, TSC1, TSC2, TUBA1C, TUBA3E, TUBB, TUBB2A, TUBB4B, TUBB6, WDR7, ZC3H18,
ZFP37
